Relations of Homo sapiens TMEM50A in curated interaction databases, through Pathway Commons

TMEM50A interacts with ABCG4 (IntAct/BioGRID) [PMID 32296183]; AQP6 (IntAct/BioGRID) [PMID 32296183]; COMT (IntAct/BioGRID) [PMID 32296183]; ESR1 (IntAct/BioGRID) [PMID 31527615]; ESR2 (BioGRID) [PMID 29509190]; HLA-DPA1 (BioGRID) [PMID 32296183]; LEPROT (IntAct/BioGRID) [PMID 32296183]; LEPROTL1 (IntAct/BioGRID) [PMID 32296183]; REEP4 (IntAct/BioGRID) [PMID 32296183]; SLC30A8 (IntAct/BioGRID) [PMID 32296183]; SYT9 (IntAct/BioGRID) [PMID 32296183]; TMEM14B (IntAct/BioGRID) [PMID 32296183]; TMEM31 (BioGRID) [PMID 32296183]; TRAPPC14 (IntAct/BioGRID/HPRD) [PMID 16169070]; TRIM25 (BioGRID) [PMID 29117863]; XRN1 (BioGRID) [PMID 15231747].
TMEM50A is in a complex with RANBP9 (CORUM) [PMID 15014887].